Organism: Homo sapiens
Source: Harmonizome dataset GO Biological Process Annotations 2015
Set type: biological process

Genes (969):
AAMDC, ABL1, ABL2, ACACB, ACIN1, ACSL6, ACTR3, ACVR1, ACVR1B, ACVR2A, ACVR2B, ACVRL1, ADA, ADAM8, ADAM9, ADAMTS20, ADAMTS9, ADCYAP1, ADD1, ADGRL1, ADIG, ADIPOQ, ADIRF, ADM, ADM2,
ADRA2B, ADRA2C, ADRB1, ADRB2, AGGF1, AGRN, AGT, AGTR1, AGTR2, AHI1, AKAP6, AKT1, ALOX12, ALOX15B, AMELX, AMIGO1, AMOT, AMTN, ANAPC2, ANGPT2, ANGPT4, ANGPTL3, ANGPTL4, ANKRD1, ANKRD54,
ANXA3, AP3B1, AP3D1, APC, APOA1, APOB, APOE, AQP1, ARHGAP35, ARHGDIA, ARHGEF7, ARNT, ARPC2, ARSB, ARX, ASB4, ASCL1, ASIC2, ASPA, ASPM, ASXL2, ATF1, ATOH1, ATP11C, ATP6AP1,
ATP8A2, ATRAID, ATXN1L, AURKA, AVIL, AXIN2, AXL, B4GALT1, BAD, BAMBI, BASP1, BAX, BBS2, BBS4, BCL2, BCL6, BCL9L, BDNF, BEND6, BIN1, BLOC1S5, BLOC1S6, BMAL1, BMP1, BMP10,
BMP2, BMP4, BMP5, BMP6, BMP7, BMPR1A, BMPR1B, BMPR2, BNIP2, BNIP3, BOC, BRAF, BRCA1, BRINP1, BRINP2, BRINP3, BTC, BTG1, BTK, C1QBP, C3, C3AR1, C5, C6, CA2,
CACNA2D2, CALR, CAMK1, CAMK1D, CAMK2B, CAMP, CAPN3, CAPRIN1, CAPRIN2, CARM1, CARMIL1, CARMIL2, CASP8, CAV3, CBFA2T2, CBLB, CBLN1, CBLN2, CCBE1, CCL11, CCL19, CCL24, CCN1, CCN2, CCNB1,
CCND1, CCR1, CCR3, CD101, CD24, CD27, CD276, CD28, CD34, CD36, CD3E, CD40, CD46, CD53, CD74, CD80, CD83, CD86, CDC20, CDC42, CDC50A, CDH15, CDH2, CDH4, CDK1,
CDKL3, CDKL5, CDKN2A, CDKN2B, CDON, CDX2, CEBPA, CEBPB, CELF1, CHD7, CHI3L1, CIB1, CITED2, CLCF1, CLIC1, CMA1, CMKLR1, CNR1, CNTN1, COBL, COL1A1, CORO1B, CPEB3, CRB2, CREB1,
CREBL2, CRP, CRX, CSF1, CSF2, CSF3, CTHRC1, CTNNA1, CTNNA2, CTNNB1, CTNNBIP1, CTSH, CUL7, CUX1, CUX2, CX3CL1, CX3CR1, CXCL12, CXCL8, CXCL9, CXCR2, CXCR4, CYB5D2, CYP1B1, CYP26B1,
CYP27B1, CYSLTR1, CYSLTR2, DAB1, DAB2, DAB2IP, DACT1, DCC, DCSTAMP, DCT, DDAH1, DDR2, DICER1, DIO3, DISC1, DIXDC1, DKK1, DKKL1, DLX5, DMBT1, DMRT1, DMRT2, DMRTA2, DMTN, DNM1L,
DNMT3B, DPYSL3, DRD2, DSCAM, DUOXA1, DVL1, ECM1, ECT2, EDN1, EDNRA, EFNB2, EGF, EGR1, EGR3, EHD1, EHD2, ELL3, ENC1, EOMES, EPB41L5, EPHA1, EPHA3, EPHA4, EPHB1, EPHB2,
EPHB3, EPO, ERAP1, ERBB4, ETS1, ETV2, ETV5, EXOSC3, EZH2, F3, FADD, FAM20C, FBN2, FBXW8, FES, FEZ1, FEZF1, FEZF2, FGA, FGB, FGF1, FGF10, FGF18, FGF2, FGF3,
FGF7, FGF8, FGF9, FGFR1, FGFR2, FGFR3, FGFR4, FGG, FIG4, FIS1, FKBP1B, FLNA, FLT1, FLT3LG, FN1, FNDC5, FOS, FOXA1, FOXA2, FOXC1, FOXC2, FOXD1, FOXJ1, FOXO3, FOXP2,
FOXP3, FOXS1, FRS2, FRZB, FST, FUZ, FYN, FZD3, GAL, GAS6, GATA1, GATA2, GATA3, GATA4, GATA6, GCM1, GCNT2, GDF15, GDF2, GDF5, GDF6, GDF7, GDNF, GDPD5, GFAP,
GFI1, GH1, GHR, GHRH, GHRHR, GHRL, GHSR, GJA1, GLI2, GLI3, GLIPR2, GNAS, GOLGA4, GPAM, GPC1, GPER1, GPM6B, GPR21, GPR37L1, GPR68, GPRASP3, GPRC5B, GREM1, GRM5, GSK3B,
GSX2, HAND2, HAP1, HAX1, HDAC2, HDAC7, HDAC9, HES1, HEY1, HEY2, HEYL, HGF, HIF1A, HIF1AN, HIPK1, HIPK2, HLA-G, HLX, HMG20B, HMGA1, HMGA2, HMGB2, HMGCR, HMOX1, HOPX,
HOXA11, HOXA5, HOXB4, HOXB7, HOXC11, HOXD11, HOXD3, HPN, HPS4, HPSE, HSF1, HSF4, HSPB1, HTR2A, HTR2C, HYAL1, ID2, ID4, IDO1, IFITM1, IFNG, IGF1, IGFBP3, IHH, IKZF1,
IL12A, IL12B, IL12RB1, IL13, IL15, IL17A, IL1A, IL1B, IL1RAPL1, IL2, IL20, IL21, IL23A, IL23R, IL2RA, IL3, IL34, IL36B, IL36R, IL4, IL4R, IL5, IL6, IL6R, IL6ST,
IL7, IL7R, ILK, INHBA, INS, INSM1, INSR, IQGAP3, IRAK3, IRX3, ISG15, ISL1, ISLR2, IST1, ITCH, ITGA3, ITGB1, ITGB2, ITPKA, ITPKB, JAG1, JAK2, JUN, JUNB, JUND,
KATNB1, KCTD11, KDF1, KDM1A, KDR, KIDINS220, KIT, KITLG, KL, KLF10, KLF5, KMT2E, KRT17, LCK, LEF1, LEP, LGR4, LHX1, LIF, LIG4, LIMK1, LIMS1, LIN28A, LMNA, LMO3,
LOXL2, LPAR1, LPAR3, LPL, LRG1, LRP5, LRP6, LRP8, LRRC4B, LTA, LTBP3, LTF, LTK, LYN, MACF1, MACROH2A1, MACROH2A2, MAGED1, MAGI2, MAML1, MAMSTR, MAN2A1, MAP1B, MAP2K1, MAP2K6,
MAPK11, MAPK12, MAPK14, MAPK8, MAPK8IP3, MAPK9, MAPT, MARCHF5, MARK2, MECP2, MED1, MEDAG, MEF2A, MEF2C, MEGF8, MEN1, MESP1, METRN, METRNL, MFF, MIA3, MIEF1, MIEF2, MIXL1, MKKS,
MMD, MMD2, MOB2, MORF4L2, MRTFB, MSR1, MSX2, MTDH, MTOR, MUL1, MYADM, MYB, MYC, MYDGF, MYF5, MYF6, MYLK3, MYOC, MYOCD, MYOD1, MYOG, MYRF, N4BP2L2, NAP1L2, NCKAP1L,
NCMAP, NCOA1, NCOA3, NDEL1, NDNF, NDRG4, NEFL, NEGR1, NEK5, NELL1, NEO1, NET1, NEURL1, NEUROD1, NEUROD2, NEUROD4, NEUROG1, NEUROG2, NEUROG3, NF2, NFKB1, NGF, NGFR, NIPBL, NKAP,
NKX2-2, NKX2-5, NKX6-1, NKX6-2, NLGN1, NLGN2, NLGN3, NOCT, NODAL, NOG, NOS3, NOTCH1, NPNT, NPPC, NPTN, NR2C2, NR2E1, NR5A1, NRCAM, NRG1, NRP1, NRXN1, NRXN3, NSD2, NSMF,
NTF3, NTN1, NTN3, NTRK1, NTRK2, NTRK3, NUMB, NUMBL, OBSL1, OCSTAMP, OGT, OLFM1, OLFM4, OLIG2, OPRM1, OSR1, OSR2, OTP, OTX2, OXT, OXTR, P2RX7, PA2G4, PACSIN1, PAFAH1B1,
PAK3, PALM, PARD3, PAX2, PAX4, PAX6, PAX8, PAXIP1, PCID2, PDCD2, PDCD6, PDCL3, PDE3A, PDE5A, PDGFA, PDGFB, PDGFRB, PDLIM7, PF4, PGF, PHOX2B, PIAS1, PIK3R6, PINK1, PKDCC,
PLA2G10, PLA2G2A, PLAG1, PLCB1, PLCG1, PLK5, PLXNB1, PLXNB2, PNP, POR, POU1F1, POU3F2, POU4F2, PPARD, PPARG, PPARGC1A, PPARGC1B, PPIB, PPP1R16B, PPP2R3C, PRDM1, PREX1, PRKCA, PRKCB, PRKCH,
PRKCI, PRKCZ, PRKD1, PRKD2, PRKN, PROM1, PROX1, PRPF19, PSEN1, PTGIS, PTGS2, PTH, PTK2B, PTK6, PTK7, PTPRD, RAB11A, RAB7B, RAC1, RAC3, RACK1, RAG2, RAMP2, RAP1A, RAPGEF1,
RAPGEF2, RAPGEF3, RARA, RARB, RARRES2, RB1, RBM19, RBM4, RBPJ, RCOR1, RELA, RELN, RET, RETN, RFX3, RGCC, RGS14, RGS6, RHOA, RHOB, RIPK1, RIPK2, RLN2, RND2, RNF10,
RNF112, ROBO1, ROBO2, RPS6KA1, RPS6KA3, RPS6KB1, RRAS, RREB1, RUNX1, RUNX2, S100A10, S1PR2, SALL1, SART1, SASH1, SASH3, SCARF1, SCGB3A1, SCIN, SCN1B, SCX, SEMA3A, SEMA4D, SEMA5A, SEMA7A,
SERP1, SERPINB3, SERPINB7, SERPINE1, SERPINE2, SERPINF1, SERPINF2, SETD3, SETX, SEZ6, SFN, SFRP1, SFRP2, SFRP4, SH3PXD2B, SHANK1, SHANK3, SHH, SHOX2, SIRT1, SIRT2, SIX1, SIX4, SKIL, SLC6A3,
SLIT2, SMAD1, SMAD2, SMAD3, SMAD4, SMAD5, SMAD9, SMAP1, SMARCD3, SMO, SMURF2, SMYD1, SNAI1, SNAI2, SNW1, SNX3, SOCS3, SOCS5, SOX10, SOX11, SOX15, SOX17, SOX2, SOX5, SOX6,
SOX8, SOX9, SP7, SPAG9, SPDEF, SPEN, SPHK1, SPRY1, SPTBN4, SRF, SRGAP2C, SRPX2, SRSF6, SRY, SS18L1, SSBP3, STAR, STAT5A, STAT5B, STAT6, STK11, STK25, STMN2, SUCO, SULT1E1,
SYK, SYNDIG1, TACSTD2, TAL1, TBX1, TBX18, TBX2, TBX20, TBX21, TBX5, TBXA2R, TCF12, TCF3, TCF4, TEAD3, TEK, TENM3, TENM4, TESC, TESPA1, TFAP2A, TGFB1, TGFB1I1, TGFB2, TGFB3,
TGFBR2, TGIF1, THBS1, THBS2, THPO, THRA, TIAM1, TIMP2, TLE6, TLR2, TMEM100, TMEM64, TMEM79, TMIGD2, TNF, TNFAIP3, TNFRSF12A, TNFRSF13C, TNFRSF1A, TNFSF11, TNFSF13, TNFSF13B, TNFSF14, TNFSF4, TNFSF9,
TP53, TP63, TP73, TPH1, TRADD, TRAF6, TRIM16, TRIM32, TRIM67, TRIOBP, TRPV2, TSHZ3, TSPO, TWF2, TWIST1, UBE2V2, USP2, UTS2, UTS2R, VASH2, VDR, VEGFA, VEGFC, VHL, VLDLR,
VNN1, VSIR, VWC2, VWC2L, WASF3, WIF1, WNT1, WNT10B, WNT2, WNT2B, WNT3, WNT3A, WNT4, WNT5A, WNT5B, WNT6, WNT7A, WNT7B, WNT9A, WT1, WWTR1, XBP1, XRCC2, XRCC4, XRCC5,
XRCC6, YAP1, YBX3, ZAP70, ZBTB1, ZBTB16, ZBTB46, ZC3H12A, ZEB1, ZEB2, ZFPM2, ZHX3, ZNF16, ZNF268, ZNF335, ZNF385A, ZNF488, ZNF703, ZP3

Gene set: positive regulation of developmental process
Any process that activates or increases the rate or extent of development, the biological process whose specific outcome is the progression of an organism over time from an initial condition (e.g. a zygote, or a young adult) to a later condition (e.g. a multicellular animal or an aged adult). (Gene Ontology, GO_0051094)
Link: http://amigo.geneontology.org/amigo/term/GO:0051094
